regulation of vesicle-mediated transport
Bos taurus, Gene Ontology annotations

Any process that modulates the rate, frequency, or extent of vesicle-mediated transport, the directed movement of substances, either within a vesicle or in the vesicle membrane, into, out of or within a cell.

Identifier: GO:0060627
Parent terms: is a regulation of cellular process; is a regulation of transport
Regulates: regulates vesicle-mediated transport
Child terms with annotated genes: regulation of exocytosis (78); regulation of vesicle fusion (16); regulation of Golgi to plasma membrane protein transport (11); regulation of receptor-mediated endocytosis (45); regulation of ER to Golgi vesicle-mediated transport (7); regulation of synaptic vesicle cycle (7); regulation of retrograde transport, endosome to Golgi (4); regulation of retrograde vesicle-mediated transport, Golgi to ER (1); regulation of early endosome to late endosome transport (12); regulation of endocytic recycling (16); regulation of caveolin-mediated endocytosis (4)
Aspect: biological process
Evidence codes: IBA biological aspect of ancestor; IEA electronic annotation; ISS sequence or structural similarity

Genes annotated directly (6):
- PLD2 (phospholipase D2): involved in, IBA
- RAB25 (RAB25, member RAS oncogene family): involved in, IEA
- LYSET (lysosomal enzyme trafficking factor): involved in, IEA; ISS
- LRRK2 (leucine rich repeat kinase 2): involved in, IEA
- DYNC1LI1 (dynein cytoplasmic 1 light intermediate chain 1): involved in, IEA
- WDR44 (WD repeat domain 44): involved in, ISS; IBA; IEA

Further genes annotated to more specific terms (176):
NUMB, UNC119, STXBP5L, TBC1D20, UNC13D, CPLX2, MAP2K1, FBXO45, PKDCC, TBC1D5, G3MWX2, RAB3A, RAB26, SV2B, SCAMP5, ARRB2, SYT8, VPS4A, PLA2G3, MC5R, ANGPT1, GAS1, SNX12, SELE, SYT10,
AAK1, RABEP1, DNM1, SNAPIN, LOC101905399, PICK1, G3MYK6, LGI3, SNCA, SEPTIN1, RUFY4, PLCG2, ATP2C1, VAMP4, ZP3, FGG, MAP2K2, HIP1, EIPR1, GAPDH, STXBP1, BET1L, RAB11B, SH3TC2, SYT17,
SYK, DKK1, RPH3AL, CHMP3, RAB11A, RNF139, NDRG4, ANKRD13A, SRC, ATP9A, AKAP5, CPLX3, PIP5K1C, DTNBP1, PICALM, ANKRD13B, ACSL3, HYAL3, CLN3, YIPF5, MAGI2, VPS4B, WDR54, ARHGAP44, ALDH7A1,
SYP, RAP1A, RINT1, AP1G1, ATP13A2, RAP1B, F2RL1, VAMP8, ITGAM, CNST, APOC2, ZNRF1, DGKD, TPCN2, APLN, GSG1L, SDC1, SUSD4, SYT15B, SDC4, RAB21, IQSEC3, A0AAA9SGM6, ARFIP1, ANKRD13D,
SYT12, SYT3, RIMS1, SYT1, LOC786363, BSN, DNAJC13, TAMALIN, NCKAP1L, ARHGAP1, PREPL, SNF8, LYPLA1, CLU, PTPN23, PPT1, BICD1, ANXA1, SYN1, USH1G, CPLX4, C3, RACK1, CBARP, INPP5F,
UBQLN2, RPH3A, CPLX1, CD63, SYT7, SLC4A8, STXBP2, RAB27B, SDCBP, SEPTIN5, SPHK2, CASP3, BMP2K, STAM, CD84, GREM1, CD177, STXBP3, ANKRD27, CSK, PDPK1, CADPS2, GPR151, PRKCB, SEPTIN4,
EHD1, SV2C, ACTN2, DRD4, LRPAP1, DVL1, FLOT1, PRKAR1B, DNAJC5, ABHD17A, EZR, STX1A, C2CD5, ARRB1, MSN, PLD1, SORL1, ATAD1, LAMP1, BAIAP3, ARF1, RDX, A0A3Q1NCE9, PROM2, POPDC1,
CCDC32
